# hsa-miR-4746-3p

Organism: Homo sapiens
Source: Enrichr library TargetScan microRNA 2017
Set type: predicted targets of a microRNA
Resource: http://www.targetscan.org/

Genes (789):
AAK1, ABCA9, ABCC5, ABHD2, ABL1, ABLIM3, ABR, ACAP2, ACE, ACVR2B, ACVRL1, ADAM15, ADAM33, ADAMTS2, ADCY9, ADGRF2P, AGER, AGMAT, AGO2, AGO4, AKAP12, AKAP17A, AKAP5, AKAP8, ALDH3B2,
ALDH5A1, ALG9, AMMECR1L, ANAPC2, ANK1, ANKRD13B, ANKRD23, ANKRD27, ANKRD52, ANKS1B, ANO2, AP2A2, APBA1, APBB2, API5, APOOL, ARC, ARHGAP39, ARHGEF11, ARK2N, ASB13, ASCL2, ATAD3C, ATG7, ATP11A,
ATP1A1, ATP1B4, ATP6V1C1, ATP8A1, B3GNT7, B4GALT6, B4GALT7, B9D2, BAG1, BAHCC1, BCL2, BCL2L11, BHLHE40, BMP1, BOC, BORCS8, BPNT1, BPNT2, BRF1, BSN, BTBD7, BTN2A1, BTN2A2, C10orf71, C16orf82,
C19orf44, C1QL2, C1QTNF1, C1QTNF3, C20orf203, C22orf39, C3orf62, CABLES2, CABP7, CACNA1B, CACNA1S, CACNG7, CALHM1, CAMKK2, CAMLG, CAPN15, CARD6, CASKIN1, CASP2, CASP8, CBFA2T3, CBX5, CC2D1B, CCDC117, CCDC85C,
CCDC97, CCDC9B, CCKAR, CCND1, CCR1, CD151, CD209, CD300LB, CD5, CDC42BPB, CDCP1, CDH4, CDK19, CDR2L, CDYL2, CEACAM3, CELSR1, CEP104, CEP44, CHN1, CHRNB2, CHST3, CIT, CLCN5, CLEC7A,
CLIC6, CLK3, CLN6, CLN8, CLSPN, CLYBL, CMTR1, CNKSR2, COL4A2, COL6A2, COLGALT2, COPA, CORO2B, COX19, CPSF2, CRB3, CREBL2, CRP, CRTC1, CRY2, CST7, CTIF, CTXN1, CUX1, CX3CL1,
CYB5R3, CYBC1, CYCS, CYP4F22, CYP51A1, DALRD3, DBR1, DCANP1, DCP2, DCTN5, DCUN1D2, DDA1, DENND6A, DENR, DGAT1, DIP2A, DIPK2B, DISC1, DNAJC16, DNAJC6, DNM2, DNPH1, DPY19L1, DPY19L3, DPYSL5,
DRC8, DTNA, DTNB, DUSP3, DYRK2, E2F3, E2F4, EDA, EFHD2, EFNB3, EGFR, ELAVL3, ELFN2, ELL, EMC8, EMILIN1, EMP2, EMX1, EN1, EN2, ENDOD1, ENGASE, ENOSF1, ENTPD7, ENTR1,
EPB41L1, EPB41L4A, EPHA2, EPOP, ERCC4, EREG, ETHE1, ETV1, EVL, EXOC3, FAAP100, FAM156A, FAM156B, FAM177B, FAM20A, FAM53B, FAM81A, FAXDC2, FBRSL1, FBXL16, FBXL18, FBXL20, FBXO28, FBXO40, FBXO41,
FBXW8, FGD5, FGFR1, FGFR3, FLNC, FMNL3, FNBP1L, FOLR1, FOXL1, FOXL2, FREM2, FRMD1, FUT6, FZD3, G6PC1, GAB2, GABARAPL1, GAK, GALNT4, GARRE1, GATA4, GATAD1, GFER, GGA2, GIPC3,
GIT2, GJD3, GLI4, GLYCTK, GMEB2, GNAI3, GNAT1, GNG4, GNG7, GOLGA3, GOLGA7B, GPC1, GPCPD1, GPD2, GPER1, GPIHBP1, GPR153, GPR20, GPRIN1, GRAMD4, GRIK3, GRIN2D, GRK2, GRM6, GSG1L,
GTF3C3, GTPBP1, GUCA1A, GYS1, H2AX, H2BW1, H6PD, HABP4, HAUS2, HCFC1, HDAC10, HDAC4, HEG1, HIC2, HIPK2, HNMT, HOXB8, HOXC6, HOXD10, HR, HS1BP3, HSD11B1, HTR1D, HUS1, ICMT,
IFNA21, IGF1, IGF1R, IGF2BP1, IGSF9B, IL17RE, IL17REL, ILF3, IMPG2, INAVA, ING5, INMT, INTS2, IRAK2, IRAK3, ISLR2, ISX, ISY1-RAB43, ITGA2B, ITPKA, ITPR2, IVD, JAKMIP3, JAM3, JOSD1,
KARS1, KATNAL1, KCNA1, KCNA6, KCNH1, KCNK4, KIF13A, KIF3C, KLB, KLC2, KLHL29, KRTAP2-2, KY, L1CAM, L2HGDH, LARS2, LCLAT1, LCNL1, LDLRAD4, LEMD2, LENG8, LGALSL, LHFPL3, LIN28A, LIN9,
LINC01587, LINC03042, LINGO4, LMNB2, LMTK2, LMTK3, LMX1B, LPCAT3, LRCH1, LRP4, LRPAP1, LRRC10B, LRRC27, LSM7, LTBP2, LTO1, LYNX1, LYRM9, MAFG, MAGT1, MAN2B2, MANSC1, MAP3K9, MAPK13, MAPKBP1,
MASP1, MATN2, MBD2, MDM4, MED29, MEGF6, METTL21A, MFSD11, MGMT, MGRN1, MICOS10, MIMS1, MKNK2, MMACHC, MMP17, MOB3A, MOB3B, MPHOSPH8, MPO, MPZL1, MR1, MRPL42, MRTO4, MSC, MSX1,
MTF1, MTFR1L, MTM1, MTPAP, MUC20, MXD3, NACC2, NAIF1, NANOS1, NAPG, NAT16, NATD1, NAV2, NCAPH2, NCKAP5, NDOR1, NDUFA11, NDUFB11, NEDD4L, NELFCD, NEUROD2, NF2, NFASC, NGFR, NHERF2,
NIBAN2, NKX3-2, NNAT, NOG, NOL10, NOL9, NPB, NPLOC4, NPM3, NRIP3, NRM, NRP1, NSUN5, NT5C, NT5DC3, NTSR1, NUDT4, NUTM2G, NWD1, ODF2L, OLIG2, OPA3, OPRK1, ORAI2, ORC4,
ORC6, OSBPL2, OTP, OTX1, P3H1, P3H4, PACRGL, PACS2, PAFAH1B2, PAPOLG, PARVA, PCDHB9, PCSK4, PCYT2, PDCL, PDE12, PDE1C, PDK3, PDP2, PECAM1, PEX13, PGAM5, PGBDF, PGGHG, PHC1,
PHF21B, PHLDB3, PIK3R1, PIK3R2, PIP5K1C, PITPNA, PITPNM3, PKD1, PKP1, PLAC4, PLAT, PLCXD1, PLEKHA8, PLEKHM1, PLEKHM3, PLXDC1, PLXNA1, PLXNB2, PLXNB3, PM20D2, PMPCA, PNP, POC1B-GALNT4, POLDIP3, POLH,
POLR1G, POLR3A, POTEM, POU2AF1, POU2F1, PPARA, PPEF2, PPFIA2, PPIA, PPIL6, PPM1D, PPP1R13B, PRDM2, PRH2, PRKAA1, PRKACB, PRKCA, PRKCE, PRKCZ, PRLR, PRMT2, PROSER2, PRR23A, PRR23B, PRRT1,
PSD2, PTAFR, PTEN, PTPA, PTPRB, QPCTL, QRICH2, RAB3B, RAB3D, RAB43, RAD9A, RAE1, RALBP1, RALGPS1, RAPGEF5, RASL12, RASSF3, RAX, RAX2, RBM47, RCC1L, RCN3, RD3, REEP3, REL,
RELL1, REPIN1, RGS6, RMDN1, RNF112, RNF207, RNF213, RNPS1, RORC, RPH3A, RPH3AL, RPL22L1, RPL28, RPL3L, RPTOR, RPUSD1, RRP1, RRP15, RSPO4, RSU1, RUBCN, RUSF1, S1PR2, S1PR3, SAMD4A,
SASH1, SCAI, SCARF2, SCD5, SCN1B, SCNM1, SDC3, SECTM1, SEMA4A, SEMA5A, SEMA6D, SEPTIN5, SERPINA1, SETBP1, SF3B5, SFTPC, SFXN1, SGTA, SH3RF3, SHANK3, SHC3, SHISA6, SHOX, SHOX2, SHROOM1,
SIAH3, SIDT2, SIGLEC8, SIRT5, SLC11A2, SLC12A6, SLC18A3, SLC24A4, SLC25A1, SLC25A10, SLC25A4, SLC25A48, SLC29A4, SLC2A4RG, SLC30A6, SLC35B4, SLC35E2A, SLC39A3, SLC66A2, SLC6A17, SLC6A8, SLC6A9, SLC7A5, SLC9A1, SLFN13,
SLIT1, SLITRK1, SMC5, SMPD4, SMURF1, SNAI3, SNX20, SOX8, SPATA31J1, SPG7, SPPL2B, SPRN, SPSB4, SQSTM1, SRGAP1, SRL, SRP19, SSR1, ST3GAL1, ST7L, ST8SIA1, ST8SIA4, STARD10, STAU2, STBD1,
STEAP3, STK17B, STMN1, STUM, STX6, SULF1, SURF4, SYNDIG1, SYNRG, SYT15, SZRD1, TAF8, TALDO1, TAX1BP3, TBC1D10C, TBC1D16, TBC1D22A, TBC1D24, TCTN2, TECPR2, TEDDM1, TEKT5, TERT, TESMIN, TFAP2C,
TFDP2, TIGD5, TIMM44, TK2, TLCD3B, TM4SF18, TMC8, TMEM106B, TMEM138, TMEM170B, TMEM184A, TMEM184B, TMEM203, TMEM214, TMEM242, TMEM63C, TMEM80, TMEM97, TNFAIP2, TNFRSF11A, TNFRSF1B, TNFRSF9, TNR, TNS3, TOR1AIP2,
TOR4A, TOX4, TPCN2, TPM3, TPPP, TRIM21, TRIM9, TRMT9B, TRPM5, TRPM7, TSPAN31, TSPEAR, TSPYL1, TSSK1B, TTC21B, TTF1, UBAC2, UBE2J2, UBE2QL1, UBXN2B, UGGT1, UMPS, UNC45B, UNKL, UQCC1,
UQCC6, USB1, USP22, UVRAG, UVSSA, VANGL2, VMP1, VOPP1, VPS26A, VSIR, VSX2, VWA1, WARS1, WBP2, WDR47, WDR5, WDR62, WDR76, WHAMM, WWC1, WWTR1, XIAP, XKR6, XPNPEP3, XPO6,
XXYLT1, YIF1B, YJEFN3, ZBTB32, ZBTB46, ZCCHC8, ZDBF2, ZDHHC7, ZFAND5, ZFP41, ZFR2, ZFTRAF1, ZFYVE28, ZHX2, ZKSCAN2, ZMYM3, ZNF17, ZNF236, ZNF250, ZNF264, ZNF273, ZNF282, ZNF320, ZNF490, ZNF497,
ZNF529, ZNF554, ZNF555, ZNF562, ZNF566, ZNF587, ZNF653, ZNF688, ZNF704, ZNF747, ZNF770, ZNF827, ZNRF3, ZSCAN22
